Set: PMC9007519-Table 3.xlsx-Sheet1-AAK1 AAK1
Species: Homo sapiens
Database: Enrichr library Rummagene kinases
Study: PMC9007519
Set type: gene sets mined from supplementary tables of open-access papers
Resource: https://rummagene.com/

Genes (1300):
TAS2R45, OGT, ROCK1, GALK1, LPAR6, MDM4, CPB2, FFAR1, TGFBR1, AKR1C2, FDFT1, HTR5A, NCOR2, GUSB, IGFBP3, TPMT, GLS, CAMK2B, HSD11B2, ESR1, ASAH1, SLC5A2, CACNA1C, ENTPD2, HEXA,
PTPRC, FGFR3, MPG, KCNJ3, GRK1, TNNI3K, PRSS3P2, KDM7A, MAN2A1, CPN1, PHKG2, HDAC2, STAT3, MAP3K14, PDPK2P, MAPK1, ASF1A, PGA4, TRPV4, BAD, HRH4, ABCC9, PIK3C2G, CBFB, SLC5A11,
ADRA2B, ADORA2B, TPTEP2-CSNK1E, MAPK14, ITGB5, PI4KB, CES2, CA9, P2RY12, ITGB3, TNKS, SAE1, CTSL, DHFR, CHIA, CACNA2D1, MTOR, CCKAR, KDM5C, CYP24A1, ESRRA, CHRM4, MAPK9, HSP90B1, RPS6KA2,
PTP4A3, ENPEP, PFKFB4, PDE8A, CPA1, SMARCA4, CPA3, CCNB2, HK1, HK2, HEXB, NR1I2, SMS, CD22, LPAR4, SYK, PIK3CA, DDO, PYGM, TRPV3, CASR, PDE10A, PPM1B, CSNK1E, RET,
UGT2B28, KMO, PTGS1, EPHA3, XPNPEP2, STK16, AURKA, HLCS, PPP1CA, FABP5, SLC1A3, MAN1B1, TOP2A, S1PR3, LGALS9B, ITGB7, SLC6A11, PBK, FURIN, ACLY, SREBF2, IMPDH2, AMPD3, LGALS3, ATP12A,
CYP2D7, STAT5A, BDKRB2, AGTR1, LGALS9C, GPR174, IGFBP5, KDM5A, CPB1, HTR6, SLC27A4, RAC1, PRF1, SSTR5, MAP3K19, HRH3, CLK1, EPHB6, DHODH, CCNB3, IGFBP4, AMY1C, ICMT, TLR9, CYP19A1,
NAE1, GZMH, JAK2, SI, TAS1R3, PGD, FASN, JAK3, CASP2, ITGAV, EIF2AK3, OXTR, COMT, UGT2B17, WDR5, PTK2B, SCD, SLCO1B1, ECE2, GRB2, PRSS3, PTPN1, EPHB3, ATP1A1, SOAT1,
HMOX1, PRKY, EIF4A1, MET, PDE6D, OPRM1, TAS2R33, CHRNA3, BIRC3, CCNE1, BCL2, DHCR7, RHOA, LGALS8, F10, CTSB, S1PR5, GNRHR, EGFR, EPHA7, HTR2B, PCSK7, INSR, CSNK1A1, PTK6,
MAOB, LGALS9, CHRNA4, PLK4, PRSS1, CFB, PTGES, CISD1, FAP, FPGT-TNNI3K, TYR, EIF2AK2, GRK6, CYP11B1, DNMT3L, DPP8, DHFR2, PLAA, AKR1C4, P2RX1, DRD2, TSPO, SOAT2, LGMN, TNKS2,
LIMK1, RNASEH1, FGF1, KDM1A, KCNE1, ABCB1, CYP26B1, FKBP1C, TNF, TAS2R46, CASP6, PSMB8, TEK, FLT3, DPP4, LGALS1, TAS2R31, CSNK1D, HIF1AN, MTAP, IL6, ST3GAL1, MAPK10, PRKACA, NOS1,
CA6, DAPK3, ABCC8, EIF4E, KDM4D, GPR139, CARM1, NGFR, CTSF, AMY2A, OGA, TUBB3, GABBR1, SFN, AGTR2, AMY1A, F2, FHIT, KCNA1, UGT2B15, PRKDC, CLK2, ALOX15, GSTP1, CHEK2,
CTSC, TRHR, GRM3, NEK1, ADRA1A, CA5A, KCNA4, CTRC, ESR2, RARA, NMUR2, HDAC7, IGFBP2, NFE2L2, PTPN11, NRP1, FKBP1A, PSEN1, TOP1, HRAS, PDGFRB, EPAS1, NTRK3, ACHE, MGAM,
NEU2, CSF1R, ACE, MAP4K4, BTK, ACER2, NUAK1, ADRA1B, QPCT, CHAT, VARS1, KDM4E, SLC13A5, ROCK2, HCAR2, XIAP, GSTA5, IL2, RELA, ADK, NTRK2, PGGT1B, ANPEP, CDA, GABRA5,
RIPK3, MME, PDE4C, ADH1C, ST6GAL1, GLO1, CYP11B2, PTGFR, MB, MTNR1A, KDR, GSTA1, DYRK1B, ATR, NR1H3, PRKCG, CDC45, PTPA, SLC6A3, CA5B, F3, TNNI3, AKR1C1, MMP8, SCN10A,
CDK5R1, LDHB, CAMK1, LTB4R, EZH2, HAO1, PLA2G5, S1PR4, SLC6A9, GSTK1, PRKAG1, MAP2K3, PAOX, NISCH, GPBAR1, MST1R, CALM1, TXK, EPHB2, SCN2A, ABL1, HDAC11, PABPC3, THRB, GRM6,
GRM8, PRKCH, FOS, P2RY10, DPP7, MC5R, IGF2R, TK2, PRMT1, RARG, GAK, HLA-DRB4, ERBB2, ADRB1, SCN8A, P2RY2, PNMT, FUT7, BIRC2, GLP1R, EPHA1, UGT2B4, PGR, FADS1, LGALS4,
HTR1A, CCR5, PDE5A, CCND1, CES1, PLCG2, GPR84, TAS2R36, RAF1, PLA2G6, HSP90AA1, GRM7, PRKD1, HASPIN, PLK3, ALB, IL1B, STK3, INMT, PYGB, ILK, PRKCE, CXCR2, PPP5C, PARP2,
GSR, CYP2C9, AVPR2, BACE2, KYNU, CYP1A1, CCNC, KEAP1, EDNRB, CCR3, KDM2B, PHLPP2, PADI3, LDHA, LTA4H, NR4A1, CYP2A6, PSMB1, FBP1, AVPR1A, RPA1, VCAM1, AHCYL1, NTSR1, PDE7A,
DYRK4, KCNJ11, TAS2R19, PDE4A, MPI, ADA, ITK, SCN4A, EP300, TH, ALPL, EPHA4, ERN1, CAMK2D, EGLN3, GAPDH, HDAC9, TACR3, NAT1, HSPA5, GRIK2, CA4, SGK1, MARK2, MMP7,
PLK1, UTS2R, P4HTM, BACE1, TBXAS1, ACP1, PSMB2, GPR34, PDE3A, ACP3, G6PD, GZMB, EPHA6, GCLC, EEF2K, GRM1, ALOX12, RNASE2, CTRB1, SLC6A4, RAD51, PREP, PFKFB3, GSTA3, SLC6A1,
HDAC10, DUT, IRAK4, YWHAG, ADRB3, TYMP, RPS6KA1, AMY2B, AKR1C3, CEL, TYMS, CYP1B1, CHRNA7, CHRM5, REN, ADRA2A, CYP2C18, MMP3, LRRK2, NAALAD2, PPIA, CTSH, VDR, DBF4, PGA5,
ALK, CDK7, PPP2R5A, FABP5P3, HCRTR2, SLC5A1, LINC02210-CRHR1, DYRK3, EPHB1, VHL, KCNA3, ENPP1, CDC7, PDE3B, TREH, PTGER2, PLA2G1B, EDNRA, ST3GAL3, DOT1L, CYP17A1, ACACB, F2RL1, KMT2A, KLK1,
GSTM2, GPR119, PARP1, RNASE1, MAPK12, DAPK1, LYN, EPHA8, SPHK1, PDE4D, GAA, CDK4, EZH1, ITGAL, DNM1, STK38L, PSEN2, FUCA2, RXRG, CTSK, PTPRG, USP7, ADORA2A, NEU3, EPHA2,
EBP, TNIK, APH1A, CCNB1, SCARB1, ACE2, POLD1, GART, ATP2A1, PDYN, TACR2, NPEPPS, MLYCD, DTYMK, CA12, DAGLA, ADCY5, APP, CTSS, PHOSPHO1, STAT1, HTR2A, MDM2, CDK5, GRM5,
ADCY1, LPAR2, GLB1, GPR35, P2RX7, CTSG, PRSS2, PLA2G10, CHUK, PRKCA, B4GALT1, GGH, FEN1, HDAC4, CCR9, TYRO3, LCK, CYP2A7, SLK, NOD1, RGS4, SCN5A, SRD5A2, SLC47A1, PLAUR,
MMP10, GSK3A, CPT1A, RPS6KA3, DCTPP1, PIM3, CNOT7, SMYD2, MAPT, GLI1, CACNA1B, SLC5A7, BCHE, SRD5A1, DRD4, BBOX1, UGT2B11, PSENEN, NOD2, MPEG1, PDE8B, C1R, FDPS, CA13, TBXA2R,
RBP4, NTSR2, HMGCR, SF3B3, DNMT3B, ECE1, ABCG2, XPO1, FABP2, SIRT3, P4HA1, CBX7, CHRNB1, TNFRSF10D, SLC6A12, LNPEP, PLA2G4B, CASP7, NTRK1, GSK3B, SLC29A1, P2RY14, PDE4B, CSNK2A2, HLA-DRB1,
HAAO, HTR1B, LIPA, PLA2G2A, CHURC1-FNTB, ITGA2B, EZR, PKN2, PADI2, RORC, DRD1, HDAC6, UGCG, KDM4A, SLC5A4, GRIN2A, KCNMA1, KDM4B, MGMT, MMP12, CPT2, PADI4, PRMT7, TKT, HDAC1,
PIM1, GDA, NPY5R, SLC9A1, NAT2, TRPM8, CYP2D6, OPRK1, XPNPEP1, PLEC, CBR1, GANC, MCL1, DNPEP, KIF11, FN1, F11, HSP90AB1, SSTR2, CHRNB2, GIPR, NRAS, MMP16, ALPP, AKR1B10,
CASP4, GRIK3, MMP1, ALPG, LGALS7, ALOX5AP, HCAR3, ADRA2C, AURKB, POLB, DLG4, BIRC8, HNF4A, ADORA1, HLA-DRB3, BDKRB1, HSD11B1, SIRT2, KCNH2, PADI1, FNTA, PTK2, CDC25B, PPARG, PIK3CG,
PRKCQ, CAMK1G, NR1I3, PEPD, SLC15A1, UBLCP1, PARG, HSP90AB3P, PKN1, AHCY, CASP8, AKT1, CAMK1D, PRMT5, PTPRA, PPP3CA, AR, LPAR1, SLC7A11, PIK3CD, CXCR3, NOS2, GABBR2, PPP2CA, PRKX,
PIK3R1, MAP2, PRKD2, HSD17B14, IKBKE, TGM1, DYRK2, MGLL, TDP1, GNPAT, ITGA4, NCSTN, AKR1B15, SETD7, FABP1, HSD17B2, SLC16A1, PDE2A, TRPV1, PIM2, PLG, RXRA, NUDT1, UGT2B10, METAP1,
ALOX5, SSTR4, PDGFRA, CRHR1, NFKBIA, CLK4, SLC22A1, KAT2B, ELANE, ADCY10, CYP2A13, RARS1, TNFRSF10A, EHMT2, STK4, MPL, IDO1, MKNK1, PDE9A, SORT1, KDM6B, MAN2B1, DBH, GABRA3, MAP2K1,
CES1P1, IKBKG, PTPN13, PTGER4, ADSS2, CDC25C, GSTA2, HTR4, CSNK2A1, GRIA1, CASP3, HSP90B2P, PCNA, EGLN2, GABRA6, OPRD1, TRPM2, ODC1, AOC1, ADAM9, NOTUM, POLG, DYRK1A, CDK1, CSNK1G1,
TUBB1, CYP26A1, TNNT2, TTR, LGALS7B, CHRM1, GGPS1, TP53, GCGR, CA14, GRIK5, CASP5, QDPR, CAMKK2, FGF2, RASGRP3, NAAA, BCL2A1, ADRB2, SLC7A5, CCR2, CCR8, CTSE, PON1, P2RY6,
TDP2, BIRC5, ARG1, SNCA, MMP14, HTR1D, TACR1, PTPRF, HDAC5, UMPS, PDCD4, FUCA1, CHKA, CHRFAM7A, DAPK2, HRH2, GABRA1, STAT5B, IGFBP1, MC4R, MELK, XDH, GLRA2, SLC16A3, BRS3,
EIF4H, DUSP1, CTSA, VCP, TRPA1, CAMKK1, PGC, EPHX1, GRIN2B, BRAF, TAAR1, GRK2, SHBG, ADH1A, TTL, CPT1B, UPP1, GBA2, SLC18A2, CFTR, KDM2A, IGFBP6, PGA3, F9, HDAC8,
SLC28A3, DNMT3A, CNR1, PTGS2, RORA, MAP2K7, GCK, HSD17B7, AKT2, VEGFA, JAK1, SRM, FNTB, CAPN1, CTSV, FPGS, NR1H2, CCR1, C5AR1, ESRRB, SHH, PPP1CC, SLC6A13, PTPN22, C3AR1,
AKR1B1, CDK6, CCNA2, KISS1R, MAPK8, DPP9, SCN9A, HAO2, SSTR1, ADAM17, RAPGEF4, CHEK1, DNPH1, MMP2, MAPKAPK2, MALT1, BRD2, MCHR1, IKBKB, ALDH1A1, FAAH, PTPRS, PLCG1, NR3C1, SCN3A,
KIT, HPGD, CDK2, CDK9, DUSP3, PTAFR, PNP, VAV1, ADH4, AKR1A1, PRKAB1, CSNK2A3, HSP90AA4P, HCRTR1, RXRB, ESRRG, LIPE, APEX1, NEK2, GFPT1, PKM, HSPA1A, LPAR5, RNPEP, BCL2L1,
KCNN2, NR1H4, AGL, P2RY1, TK1, CHRND, AMDHD2, GPR55, TNFRSF10B, JMJD1C, SIGMAR1, MAP3K5, ADORA3, CHRNB4, BCAT2, RPS6KA5, PMM2, LIPC, TLR4, OAT, HSPA8, HGFAC, CA3, PTGIS, SETDB1,
SLC1A1, ERCC5, BMP2K, TAS2R50, F13A1, MTNR1B, ICAM1, PIN1, TPO, CD81, ADH1B, RNASEL, HDAC3, WEE1, MAG, FGFR1, ASNS, TNFRSF10C, GRIK1, ADAMTS5, MIF, KCNN4, SRC, CA2, CA7,
FUT4, EHMT1, BRD4, MAPK3, QTRT1, GHSR, MPO, CASP1, PLAU, SETD2, PANK3, CCR4, ALDH3A1, CDC42, JMJD7-PLA2G4B, PTGDR, ELAVL1, PARP10, ITGA5, FPR1, CYP2C19, GLA, HLA-DRB5, KDM3A, PLA2G2C,
NLRP3, CTBP2, LIPG, NPC1L1, CAD, SLC18A3, PHF8, KCNA5, GBA1, LAP3, SSTR3, LIG1, EIF2AK1, PLA2G4A, CASP9, TERT, FABP4, P2RX3, CDC25A, CDK16, CMA1, TAS2R43, CYP51A1, ATP4B, SELP,
IDE, MYLK, DPYD, IMPDH1, HTT, PDF, IARS1, ALDH2, HCK, NNMT, AXL, SLC6A2, ATIC, CHRM2, PLA2G2D, HTR7, ADH7, RNASE3, GLUL, SLC2A1, SLC22A6, MAGI3, DDAH1, EPHX2, KLKB1,
PABPC1, ITGB1, KIF20A, RARB, MC1R, CREBBP, PRKCB, KCNJ1, GRM2, NOX1, KDM5B, KCNK2, SLC22A2, EPHB4, GPR17, HSD17B3, PTGER1, HPRT1, SLC22A12, FOLH1, MAP3K8, THRA, CD274, ABCC1, CD38,
TGM2, PIK3CB, ITGB6, CTRB2, FYN, AMPD1, TAS2R20, MAOA, CCNE2, FLT1, ACACA, NQO2, CTSD, RIPK2, KCNJ5, FOLH1B, AHR, PTPN2, CAPN2, MKNK2, PARP3, GABRB2, TAS2R30, GRM4, PGF,
FLT4, HPGDS, NQO1, TYK2, KDM4F, ULK3, PPM1A, GABRA2, CA1, GABRR1, LCT, DRD5, CNR2, MMP9, CHRM3, PTGER3, PBRM1, PTPN6, EGLN1, LSS, PCSK6, YARS1, HTR2C, NADK, PLA2G7,
LPAR3, TLR2, HPSE, MAP3K9, FABP3, PTGDR2, CYP1A2, GLI2, SLC47A2, CXCR1, FFAR4, NT5M, CCKBR, EPHA5, FTO, PTPRB, PRKCZ, PRKCD, NEK6, PYGL, METAP2, NR3C2, NAMPT, AMPD2, GANAB,
SLC10A2, SLC28A2, ABCB11, SQLE, KDM4C, TDO2, NEU4, MANBA, ENPP2, HRH1, ABAT, TLR8, SELE, SIRT1, POLR1A, AOC3, BRD9, TNNC1, SLC37A4, PPARD, CCNA1, KCNN3, UGT2B7, SUMO1, AMD1,
PDK1, STK26, GRIA2, S1PR2, ADRA1D, GRIA4, APH1B, HTR3A, GLRA1, NOS3, ALPI, PLAT, ALDH5A1, DRD3, SLC1A2, MAP3K11, SUV39H1, S1PR1, KCNN1, PDPK1, NOX4, DGAT1, AMY1B, JUN, TTK,
DNMT1, F7, DAO, RORB, SERPINA6, POLA1, PPARA, CTNNB1, IGF1R, PSMB5, SLCO1B7, RPS6KB1, HIF1A, ADAM10, PAM, HSD17B1, SERPINE1, PTGIR, MMP13, BRD3, P2RY4, SLCO1B3, GABRG2, AURKC, GRIN1
